Kinase: JNK1/Mapk8
Species: Mus musculus
Database: PTMsigDB
Category: kinase substrate sites curated by PhosphoSitePlus

Substrates and sites (22):
- Atf2 (activating transcription factor 2): T51; T53
- Bad (BCL2-associated agonist of cell death): S112; S128; T201
- Bcl2l11 (BCL2 like 11): S65; T112
- Dcx (doublecortin): S332
- Elk3 (ETS transcription factor ELK3): S359; S365
- H2ax (H2A.X variant histone): S139
- Irs1 (insulin receptor substrate 1): S307
- Irx3 (Iroquois related homeobox 3): S389; S361
- Jdp2 (Jun dimerization protein 2): T148
- Jun (Jun proto-oncogene, AP-1 transcription factor subunit): S73; T93; T91; S63
- Lsr (lipolysis stimulated lipoprotein receptor): S288
- Marcksl1 (MARCKS-like 1): T183; S120; T148
- Nrl (neural retina leucine zipper gene): S50
- P42225: S727
- P84244: S28
- Pparg (peroxisome proliferator activated receptor gamma): S112
- Pycard (PYD and CARD domain containing): Y144
- Q8R418: S1456
- Rxra (retinoid X receptor alpha): S265; S61; S75; T87
- Sirt1 (sirtuin 1): S46
- Stat3 (signal transducer and activator of transcription 3): S727
- Stmn2 (stathmin-like 2): S62; S73
